# GOBP_G_PROTEIN_COUPLED_DOPAMINE_RECEPTOR_SIGNALING_PATHWAY

Organism: Mus musculus
Source: MSigDB 2026.2.Mm, GO biological process

G protein-coupled dopamine receptor signaling pathway

Members (39):
Gnal, Drd2, Prmt5, Gnas, Ptger1, Drd3, Rgs8, Alk, Gna11, Prkcb, Ncstn, Rgs9, Lrrk2, Drd1, Prkca, Gnao1, Gnb5, Nherf1, Adcy6, Flna, Gna15, Rgs4, Klf16, Palm, Gnai1,
Gabrb3, Slc1a1, Htt, Drd5, Gm527, Dtnbp1, Adcy5, Gna14, Taar1, Oprm1, Drd4, Gnaq, Vps35, Cav2

Exact source: GO:0007212
